Organism: Mus musculus
Source: Enrichr library Allen Brain Atlas
Set type: genes expressed above or below the brain average in a brain structure
Resource: http://www.brain-map.org/

Up-regulated or higher (301):
Abcb10, Abcc4, Abtb2, Acadsb, Acvrl1, Adam30, Adap2, Adgra3, Adgrf3, Agtr2, Ak8, Als2cl, Ambn, Ano7, Aqp1, Arfip1, Asb17, Aste1, Atad2b, Atf1, Atp1a4, Baz2b, Bcl2a1a, Best1, C14ORF39,
C17ORF97, C1ORF228, C2ORF50, C2ORF82, C5ORF28, C7ORF55, C9ORF117, Ca7, Ca9, Card11, Card9, Casq1, Casq2, Catsper2, Cblc, Ccdc14, Ccdc146, Ccno, Ccr2, Cd2ap, Cdh19, Cdh3, Cdkn2aip, Cep192, Cfap263,
Cfap65, Cfd, Cgrrf1, Cidec, Cmc1, Cnot2, Ccr4, Cog7, Col18a1, Col8a2, Coro2a, Crb2, Crybb2, Csad, Cst8, CST9L, Ctnna1, Cwf19l2, Cyp26b1, Dbi, Dcst1, Ddt, Dmc1, Dnaaf19, Dok7,
Eci2, Efhc2, Efs, Elovl5, Elovl7, Emx2, Erbb3, Erbin, Esrrb, Esrrg, F13a1, F5, F9, Fam111a, Fam180a, Fam91a1, Fap, Fbn2, Fbxo36, Fbxo40, Fbxw8, Fhad1, Fkbp10, Fn1, Foxd4,
Foxf1, Frat2, Fscn2, Gbgt1, Gen1, Gfer, Gimap1-gimap5, Gja8, Gltpd2, Gnpda1, Gp1ba, Gp2, Gpr119, Gucy2f, H2aj, Hadha, Has1, Hbp1, Hccs, Helq, Higd1b, Hmgxb4, Hnrnpa2b1, Htr5a, Ifna4,
Il12rb2, Il17re, Il18r1, Il2ra, Inmt, Ino80c, Ints2, Ipo8, Iqcf5, Itgb1bp2, Itgb2, Itgb3bp, Jkamp, Jpt2, Kazald1, Kirrel1, Kl, Klf11, Krt36, Krt5, Krtdap, LOC101928991, Lpo, Lrfn4, Lrig3,
Lrp10, Lrp2bp, Lrp5, Lrrc1, Lrrc10b, Lrrc14, Lrrc18, Lrrc8a, Ly6d, Lypd4, Marveld3, Med4, Mob1b, Mrgprd, Mucl3, Myom2, Naalad2, Ndufs6, Nectin4, Nhlrc3, Nipal1, Nog, Nop10, Nr0b2, Nup37,
Nup42, Olfml1, Orai3, P2ry1, Pals1, Parp12, Pcdhb11, Pcdhgb5, Pck1, Pcolce2, Pde6h, Pear1, Pgm3, Pla2g12a, Plcd4, Pou4f2, Pkd2, Prmt9, Prox2, Prps2, Prr15, Ptafr, Ptgfr, R3hdml, Rab38,
Rbak, Rdm1, Rftn2, Rhbg, Rhobtb1, Riiad1, Rilp, Rnf133, Rnf20, Rpp14, Rpusd4, Rttn, S100a1, S100a3, S100a8, S1pr2, Samd4, Sanbr, Scarf1, Sdr9c7, Sema3b, Septin14, Serpina9, Shmt2, Slc10a1,
Slc10a6, Slc16a8, Slc22a8, Slc24a5, Slc25a13, Slc25a20, Slc25a31, Slc30a4, Slc31a1, Slc35e3, Slc40a1, Slc46a1, Slc4a5, Slc9a2, Socs4, Sorbs3, Sox9, Spr, Steap4, Stk24, Stk36, Sun3, Sun5, Svep1, Sypl2,
Taf4b, Taf7l, Tal2, Tbata, Tbc1d9, Tchp, Tekt1, Tgfbrap1, Thoc1, Tifa, Timm8a1, Tk1, Tlr7, Tmc7, Tmem240, Tomm40l, Trabd, Trim14, Trim47, Tsen15, Tspo2, Ttll8, Txn1, Ubxn10, Unc45b,
Vegfd, Wdfy2, Wdr59, Wdsub1, Wls, Xaf1, Xpo4, Zbbx, Zc3h12c, Zc4h2, Zcwpw2, Zdhhc1, Zdhhc3, Zfp217, Zfp354c, Zfp36l2, Zfp41, Zfp62, Zkscan5, Zmat1, ZNF274, ZNF449, ZNF454, ZNF558, ZNF585A,
ZNF688

Down-regulated or lower (300):
Hpca, Adora3, Pnoc, Fbxw4, Sult1c2, Smarca4, Or51f2, Tmprss7, Tab2, Cwc15, Zdhhc2, Thnsl2, Lrrtm4, Cldn6, Cdca7, Cdh13, Gucy1b1, Tmem45b, CHST6, Npy, Arpc3, Kif18b, Mbl2, Afm, Mos,
Anxa13, Lsm5, Oprm1, Lrrc8d, Qpct, Syce1, Borcs5, Dera, Commd10, Tsga13, Ldb1, Timp2, Chd1l, Adcy7, Bcl3, Awat2, Eef1b2, Bdnf, Casp8ap2, Armc5, Vwa5a, Nme3, Wnt8a, Adcy6, Rpl3l,
Gata5, Cnnm1, Zfp667, Clcc1, Clec4g, Tmem74, Hyal1, Pcca, Fancc, Nr5a1, Vip, Myo5c, Rxfp3, OR13C8, Alppl2, Slc25a35, Avpr1a, Prrc2b, Kcnq5, Ablim3, Cntnap3, Pdcl2, Cryz, Kel, Ccnd1,
Mrpl14, Spred3, Gch1, Cacna1e, Trim27, Hhat, Fabp4, C5ORF30, HIST2H3A, Thsd4, Ociad2, Tfap2c, Tent5b, Zfp593, Copz1, Syngr2, Trim39, Ptp4a3, Kcna5, Or4m1, Rab11fip3, Slc26a5, Prkacb, Sema3c, Lctl,
Cbln2, Sestd1, Actbl2, Hpcal4, Ppp6r3, Susd2, Chsy1, Spag5, Slc23a2, Utp18, Il1rapl1, Mcfd2, Sgce, Glt6d1, Fancl, Srsf3, Cartpt, Rhbdd1, C1qtnf2, Rasgrp2, Fcgr2b, Tnfsf15, Irf7, Tdg, Igsf6,
Hspa2, Fosl1, Snx31, Arl6, Pdyn, Rnf2, Rnase9, Ercc8, Tmeff2, Gnai2, Egln3, Dapk2, Mpv17l2, Prr12, Amt, Or4k1, Scn3b, Map2k4, Rad51, Eps8l2, Vgf, Fbxo25, Vkorc1, Rpf2, Foxa1,
Ccdc116, Wdr72, Snapc2, Rpl30, Brip1, Nt5dc1, Kprp, Ggt1, Cdk20, Tssk4, Erp44, Ano2, B3galnt1, Stx1a, ZNF384, Sh3yl1, Pcdh19, Iho1, Txndc17, Gjb3, Eif3h, Lat2, Adam11, Arpc2, C6ORF62,
Bpifb4, Avil, Gfpt2, Fxyd7, Cenpm, Nxph2, Rspo2, Mospd3, Ppp1r14c, Tlr9, Dsg4, Micos10, Clcnkb, Aarsd1, Lsm10, Fblim1, Lox, Gtf2a2, Yipf5, Haus2, Usp19, Ube2k, Poglut2, Arl15, Lypd1,
Sox6, Alox12, Myo3b, Chrna5, Wdr74, Ly6h, Kctd21, Pms1, Rnf151, Pudp, Ugt2b5, Slc12a7, Thumpd1, Arf6, Slc44a3, Gfra3, Cbx7, Ap2a2, Gorasp2, Erc2, Prkar2b, Cxcl2, Il1r2, Gsto2, Cpne8,
Eif4enif1, Pja2, Copz2, Mfsd2a, Cish, Med7, Atg10, Klk5, Dcaf7, Ddx39b, Cyb561d2, Gng2, Miox, Or6n1, Tcf20, Doc2a, Scn2a, Wfdc5, Gap43, C19ORF68, Tdrkh, Ebp, Cct6b, Zfp628, Igf1,
Rps6ka6, Krt17, Bet1, Hnrnpd, Gpr4, Ehd2, Tnfaip8l1, Rfc4, Chac2, Adcyap1, C12ORF56, Akr1b10, C2cd4a, Vps11, Dcc, Rpap3, Trhde, Cnga4, Rtl5, Zfp263, Psmb8, Fermt2, Wsb1, Flrt3, P2ry10,
Cd5l, Col25a1, Gsta3, Lyzl4, Sspn, Lypd6, Tspan10, F10, Ankrd44, Prkg2, Dpagt1, Aurka, Tec, Art1, Kat8, Ccne2, Nck2, C4ORF22, Atp6ap1, Il4, Grm7, Galnt14, Hs2st1, Bspry, Snu13

Gene list: r1 part of vestibulocerebellar nucleus
